Organism: Xenopus laevis
Source: Gene Ontology annotations
Aspect: molecular function
Evidence codes: IEA electronic annotation; ISS sequence or structural similarity

Genes annotated directly (1):
- zfyve1.S (zinc finger FYVE-type containing 1 S homeolog): enables, ISS

Genes annotated directly: enables, IEA (8):
- picalm.L (phosphatidylinositol binding clathrin assembly protein L homeolog)
- snap91.S (synaptosome associated protein 91kDa S homeolog)
- zfyve16.L (zinc finger FYVE-type containing 16 L homeolog)
- zfyve9.S (zinc finger FYVE-type containing 9 S homeolog)
- picalml.S (phosphatidylinositol binding clathrin assembly protein like S homeolog)
- snap91.L (synaptosome associated protein 91kDa L homeolog)
- zfyve9.L (zinc finger FYVE-type containing 9 L homeolog)
- picalm.S (phosphatidylinositol binding clathrin assembly protein S homeolog)

GO term: 1-phosphatidylinositol binding
Binding to a phosphatidylinositol, a glycophospholipid with its sn-glycerol 3-phosphate residue is esterified to the 1-hydroxyl group of 1D-myo-inositol.
Identifier: GO:0005545
Parent terms: is a phospholipid binding
